protein serine/threonine phosphatase activity (GO:0004722)
Saccharomyces cerevisiae, YeastEnrichr library GO Molecular Function 2018

Set type: genes annotated to a Gene Ontology molecular function

Genes (27):
- SIT4 (type 2A-related serine/threonine-protein phosphatase SIT4)
- PPT1 (protein serine/threonine phosphatase)
- PTC1 (type 2C protein phosphatase PTC1)
- PPG1 (putative serine/threonine-protein kinase PPG1)
- PTC3 (type 2C protein phosphatase PTC3)
- TPD3 (protein phosphatase 2A structural subunit TPD3)
- PPH21 (phosphoprotein phosphatase 2A catalytic subunit PPH21)
- CNB1 (calcineurin regulatory subunit B)
- SSU72 (RNA polymerase II subunit A C-terminal domain phosphatase)
- PPH22 (phosphoprotein phosphatase 2A catalytic subunit PPH22)
- RTR1 (RNA polymerase II subunit B1 CTD phosphatase RTR1)
- RTR2 (putative protein-serine/threonine phosphatase)
- CDC55 (protein phosphatase 2A regulatory subunit CDC55)
- FCP1 (protein serine/threonine phosphatase)
- PPH3 (phosphoprotein phosphatase PP4 catalytic subunit PPH3)
- PTC2 (type 2C protein phosphatase PTC2)
- PTC7 (type 2C protein phosphatase PTC7)
- SAP4 (Sap4p)
- CDC14 (phosphoprotein phosphatase CDC14)
- PTC5 (type 2C protein phosphatase PTC5)
- PPZ2 (salt homeostasis regulator)
- PTC6 (type 2C protein phosphatase PTC6)
- CNA1 (calcineurin catalytic subunit A)
- GLC7 (type 1 serine/threonine-protein phosphatase catalytic subunit GLC7)
- CMP2 (calcineurin catalytic subunit A)
- PTC4 (type 2C protein phosphatase PTC4)
- PPZ1 (salt homeostasis regulator)
